# Human adenovirus 54 DNA binding protein

Organism: Homo sapiens
Source: Enrichr library Virus-Host PPI P-HIPSTer 2020
Set type: human proteins that interact, or are predicted to interact, with a virus or viral protein
Resource: http://phipster.org/

Genes (28):
APP, BAG3, CDC23, CDK2, CHERP, CSNK2A1, CTNNB1, EP300, FN1, GRB2, H2AC4, H2AC7, H2BC21, H4C1, HLA-C, NPM1, PRPF40A, SFN, SRC, TCERG1, UBC, UBD, YWHAB, YWHAE, YWHAG,
YWHAH, YWHAQ, YWHAZ
